METTL2A
Homo sapiens, miEAA, miRTarBase mature

microRNAs (5):
hsa-miR-375-3p, hsa-miR-342-3p, hsa-miR-454-3p, hsa-miR-484, hsa-miR-92a-3p
